GO term: cellular response to oxidised low-density lipoprotein particle stimulus
Species: Mus musculus
Database: Gene Ontology annotations
Description: Any process that results in a change in state or activity of a cell (in terms of movement, secretion, enzyme production, gene expression, etc.) as a result of an oxidized lipoprotein particle stimulus.
Identifier: GO:0140052
Synonyms: cellular response to ox-LDL particle stimulus; cellular response to oxidised LDL particle stimulus; cellular response to oxidized LDL particle stimulus; cellular response to oxidized low-density lipoprotein particle stimulus; cellular response to oxLDL particle stimulus
Parent terms: is a cellular response to low-density lipoprotein particle stimulus
Aspect: biological process
Evidence codes: IDA direct assay; IEA electronic annotation; IGI genetic interaction; IMP mutant phenotype; ISO sequence orthology

Genes annotated directly (7):
- Mia3 (MIA SH3 domain ER export factor 3): involved in, ISO
- Tlr4 (toll-like receptor 4): involved in, IGI with UniProtKB:Q9Y2C9 (occurs in macrophage; part of positive regulation of cytokine production involved in inflammatory response) PMID:20037584; IEA; ISO
- Smpd3 (sphingomyelin phosphodiesterase 3, neutral): acts upstream of or within, IMP PMID:20352118
- Cd68 (CD68 antigen): involved in, IDA (occurs in microglial cell) PMID:16157452
- Ticam1 (TIR domain containing adaptor molecule 1): involved in, IMP (occurs in macrophage; part of positive regulation of cytokine production involved in inflammatory response) PMID:20037584
- Myd88 (myeloid differentiation primary response gene 88): involved in, IMP (occurs in macrophage; part of positive regulation of cytokine production involved in inflammatory response) PMID:20037584
- Tlr6 (toll-like receptor 6): involved in, IGI with UniProtKB:O00206 (occurs in macrophage; part of positive regulation of cytokine production involved in inflammatory response) PMID:20037584; IEA; ISO

Genes annotated directly: involved in, IEA; ISO (4):
Cd36 Akt1 Adtrp Trem2
